coronary thrombosis
Mus musculus, Alliance of Genome Resources disease annotations

Coagulation of blood in any of the CORONARY VESSELS. The presence of a blood clot (THROMBUS) often leads to MYOCARDIAL INFARCTION.

Identifier: DOID:11847
Synonyms: coronary artery thrombosis; coronary thromboses
Parent terms: is a thrombosis; is a coronary artery disease
Evidence codes: IEA electronic annotation

Associated genes (1):
- Gp6 (glycoprotein 6 platelet): implicated via orthology, IEA based on GP6 (Hsa)
